Set: cbs
Organism: Homo sapiens
Source: Harmonizome dataset GeneRIF Biological Term Annotations
Set type: biological term
Association: gene-biological term associations from literature-supported statements describing functions of genes
Measurement: association by literature curation
cystathionine-beta-synthase. The protein encoded by this gene acts as a homotetramer to catalyze the conversion of homocysteine to cystathionine, the first step in the transsulfuration pathway. The encoded protein is allosterically activated by adenosyl-methionine and uses pyridoxal phosphate as a cofactor. Defects in this gene can cause cystathionine beta-synthase deficiency (CBSD), which can lead to homocystinuria. Multiple alternatively spliced transcript variants have been found for this gene. [provided by RefSeq, May 2010] (NCBI Entrez Gene Database, 875)

Genes (17):
- CTH (cystathionine gamma-lyase)
- UBL5 (ubiquitin like 5)
- COIL (coilin)
- PIAS4 (protein inhibitor of activated STAT 4)
- GRN (granulin precursor)
- MTRR (5-methyltetrahydrofolate-homocysteine methyltransferase reductase)
- CBS (cystathionine beta-synthase)
- TCN1 (transcobalamin 1)
- PRKAG2 (protein kinase AMP-activated non-catalytic subunit gamma 2)
- CNNM4 (cyclin and CBS domain divalent metal cation transport mediator 4)
- SLC19A1 (solute carrier family 19 member 1)
- CNR1 (cannabinoid receptor 1)
- MTHFR (methylenetetrahydrofolate reductase)
- TERC (telomerase RNA component)
- CLCNKB (chloride voltage-gated channel Kb)
- SNU13 (small nuclear ribonucleoprotein 13)
- MTR (5-methyltetrahydrofolate-homocysteine methyltransferase)
